MEFEXAMIDE
Homo sapiens, Probes & Drugs

Targets (4):
- AMPC: biochemical pActivity 4.72
- CYP1A2 (cytochrome P450 family 1 subfamily A member 2): biochemical pActivity 4.9
- CYP2D6 (cytochrome P450 family 2 subfamily D member 6 (gene/pseudogene)): biochemical pActivity 4.9
- CYP3A4 (cytochrome P450 family 3 subfamily A member 4): biochemical pActivity 5.9
